SOHLH2 (spermatogenesis and oogenesis specific basic helix-loop-helix 2)
Homo sapiens, ChEA3 tissue library, all tissues

Content: genes co-expressed with the factor in samples of this tissue

Co-expressed genes (300):
BCL2L10 OOEP EBLN1 WEE2 RP3-454G6.2 KPNA7 TUBB8P7 TRIM77 HSF2BP BTG4 GTF2A1L NLRP9 ACCSL EZHIP ACTL8 DPPA3 OOSP1 RP1-253B10.1 CFAP58 BOD1 ZNF840P REC114 OOSP2 PTTG1 TUBB8P4
DPPA5 FAM220A GDF9 TECTA NLRP4 TUBB7P NLRP11 TUBB8 OR8G5 C11orf40 ARMC2 TUBBP5 ZAR1 FIGLA DPPA3P2 CNBD1 PAIP1 H1-8 NLRP13 H1-1 SLC6A5 SH2D4A ABCC6P1 ADAD1 UNC13C
TPRXL GEMIN5 ZC2HC1B DNMT1 CCNB3 TUBB8B TUBB8P9 AC226119.4 NCAPD2P1 PABPN1L MKRN6P DLGAP5 TENT4A PROSER1 DCDC2 ZAR1L ZNF215 DEPDC7 RBM46 DMRTB1 ARB2BP HENMT1 NAA11 PCP4L1 OTX2
UBE2Q2 HNRNPA1P8 CH507-42P11.2 EIF4E1B CDK7 IPO8 RIIAD1 PCNA B3GNT2 SUPT20HL2 IQUB ZSWIM3 ZP4 TUBB8P6 RNF34 FAM228A SPDYC PARL MSRA TUBB8P10 NANOS1 ESCO2 AURKC GABRR3 MICAL2
ASS1P11 SKP2 SAXO1 STAG3 UHRF1 ZNF155 RP3-468K18.7 KHDC3L PKD1L3 CFAP96 FAM13A ALG1L15P PDE8B PDE6C SLC5A11 NLRP5 RP11-529J17.3 CUL5 AC010091.1 RGS2 SASS6 TCL1A TDRD1 C6orf52 PHEX
SLC38A8 SPDL1 BMP6 USP2 ZP2 RBMX2 GPR39 IWS1 UCMA HERC6 SVOPL SYCP2 AURKA TNFSF12-TNFSF13 TUBB8P8 KDM1B HPF1 GPHA2 NSMCE4A GNAT2 HDGFL1 PNLDC1 CCDC15 GNA14 PADI6
GTSF1 UBE2U SIN3A SKOR1 MAEL CNOT11 CLK3P2 CCDC25 CCZ1 LIMA1 PDCL3 PRDM10 DNAI7 COX4I2 RNF38 TUBAL3 CHEK1 C5orf34 DDX4 BPGM SUGCT ST13P12 TLE6 TGM7 BMP15
CCDC27 UNC93A CCZ1B CCDC6 ZP1 TOPAZ1 NOC3L GGACT GYG1 PLEK2 FBXW12 NPM2 TUBB8P11 IL17B ALOXE3 TMEM252 HYLS1 PAXIP1 HPSE2 GPR37 PRELID2 AC003989.4 RP11-723O4.6 KCNK9 DDX10
SYCP2L PIWIL3 HHLA2 ABCB4 DAZL ESRP1 CCNYL1 DCDC2C MYO1H ZFAND2A POLB RMC1 TRIM60 ZP3 RP11-366M4.11 EMX1 EIF3KP2 GAB1 ASF1A SLC35G1 TPRG1 SLC27A6 DSCR8 CTD-2200P10.1 GRB7
MEI4 RPL7AP64 GNPDA2 RP11-119D9.4 NLRP2 ZFPM2 CARMIL1 MAP2K1 TIAM1 PATL2 PARP16 MTMR3 SSMEM1 RNF17 KIF4A GINS2 RADIL OR8G3 POLR2M DCLRE1A INTS8 NLRP8 KLF11 NUP133 RP11-748H22.1
RP11-54D18.2 RP4-595K12.2 CKS1B PRR15 ETFA KCNN2 YPEL5 CCNB1 BRCA2 SOX15 KATNAL1 PCDH11X RPL19P11 IGLL3P CNNM2 TEX15 SOX30 C19orf67 CENPP BRDT AKTIP UTP14A TAX1BP1 RIOK1 UNKL
RP11-638I8.1 RP1-153P14.3 ZIM2 CENPS-CORT DCAF4L2 MYLIP LDHAL6A ENTREP1 RBBP7 SH2D4B TDP1 TBPL1 DAW1 TAFA4 CLOCK EIF4ENIF1 EFCAB10 AC112229.1 ZNF727 BUB1B COPS8 OXT FAM222B YBX2 NAA35
